microRNA set: Trerf1
Species: Mus musculus
Database: miEAA, miRTarBase mature

microRNAs (2):
- mmu-miR-124-3p
- mmu-miR-3065-5p
